Gene set: MP_PARALYSIS
Species: Mus musculus
Database: MSigDB 2026.2.Mm, Mammalian Phenotype Ontology
Description: severe or complete loss of power of voluntary movement in a muscle through injury or disease of its nerve supply
Exact source: MP:0000753

Members (118):
- 2310039L15Rik (RIKEN cDNA 2310039L15 gene)
- Afg3l2 (AFG3-like AAA ATPase 2)
- Aire (autoimmune regulator)
- Ankfy1 (ankyrin repeat and FYVE domain containing 1)
- Asah1 (N-acylsphingosine amidohydrolase 1)
- Aspa (aspartoacylase)
- Atp1a3 (ATPase, Na+/K+ transporting, alpha 3 polypeptide)
- Atp1b2 (ATPase, Na+/K+ transporting, beta 2 polypeptide)
- Atp2b1 (ATPase, Ca++ transporting, plasma membrane 1)
- Atp7a (ATPase, copper transporting, alpha polypeptide)
- Btd (biotinidase)
- Cacna1a (calcium channel, voltage-dependent, P/Q type, alpha 1A subunit)
- Cacna2d2 (calcium channel, voltage-dependent, alpha 2/delta subunit 2)
- Cd86 (CD86 antigen)
- Cdkn2a (cyclin dependent kinase inhibitor 2A)
- Cfh (complement component factor h)
- Chat (choline O-acetyltransferase)
- Chrna1 (cholinergic receptor nicotinic alpha 1 subunit)
- Chrng (cholinergic receptor, nicotinic, gamma polypeptide)
- Clcn1 (chloride channel, voltage-sensitive 1)
- Cln6 (ceroid-lipofuscinosis, neuronal 6)
- Cln8 (CLN8 transmembrane ER and ERGIC protein)
- Clp1 (CLP1, cleavage and polyadenylation factor I subunit)
- Cnp (2',3'-cyclic nucleotide 3' phosphodiesterase)
- Col1a1 (collagen, type I, alpha 1)
- Coq9 (coenzyme Q9)
- Cth (cystathionine gamma lyase)
- Cx3cr1 (C-X3-C motif chemokine receptor 1)
- Cycs (cytochrome c, somatic)
- Dbnl (drebrin-like)
- Dll3 (delta like canonical Notch ligand 3)
- Dync1h1 (dynein cytoplasmic 1 heavy chain 1)
- Egr2 (early growth response 2)
- Epg5 (ectopic P-granules 5 autophagy tethering factor)
- Fa2h (fatty acid 2-hydroxylase)
- Fkbp8 (FK506 binding protein 8)
- Gaa (glucosidase, alpha, acid)
- Galc (galactosylceramidase)
- Gbe1 (1,4-alpha-glucan branching enzyme 1)
- Ggt1 (gamma-glutamyltransferase 1)
- Glb1 (galactosidase, beta 1)
- Gpr161 (G protein-coupled receptor 161)
- Grid2 (glutamate receptor, ionotropic, delta 2)
- Gulo (gulonolactone (L-) oxidase)
- Hat1 (histone aminotransferase 1)
- Hexb (hexosaminidase B)
- Hgs (HGF-regulated tyrosine kinase substrate)
- Hoxa1 (homeobox A1)
- Hoxb1 (homeobox B1)
- Hoxb2 (homeobox B2)
- Htra2 (HtrA serine peptidase 2)
- Htt (huntingtin)
- Ifit2 (interferon-induced protein with tetratricopeptide repeats 2)
- Ighmbp2 (immunoglobulin mu DNA binding protein 2)
- Il36g (interleukin 36G)
- Kcnj10 (potassium inwardly-rectifying channel, subfamily J, member 10)
- Kif1a (kinesin family member 1A)
- L1cam (L1 cell adhesion molecule)
- Lama2 (laminin, alpha 2)
- Lbx1 (ladybird homeobox 1)
- Litaf (LPS-induced TN factor)
- Ltbp3 (latent transforming growth factor beta binding protein 3)
- Ltn1 (listerin E3 ubiquitin protein ligase 1)
- Map1b (microtubule-associated protein 1B)
- Mapk6 (mitogen-activated protein kinase 6)
- Mbp (myelin basic protein)
- Mcoln1 (mucolipin 1)
- Mdga2 (MAM domain containing glycosylphosphatidylinositol anchor 2)
- Mgat2 (mannoside acetylglucosaminyltransferase 2)
- Mpz (myelin protein zero)
- Mtarc2 (mitochondrial amidoxime reducing component 2)
- Mtm1 (X-linked myotubular myopathy gene 1)
- Myd88 (myeloid differentiation primary response gene 88)
- Myh4 (myosin, heavy polypeptide 4, skeletal muscle)
- Mymk (myomaker, myoblast fusion factor)
- Ndrg1 (N-myc downstream regulated gene 1)
- Nfasc (neurofascin)
- Nkx6-1 (NK6 homeobox 1)
- Nmnat2 (nicotinamide nucleotide adenylyltransferase 2)
- Noto (notochord homeobox)
- Nr1h2 (nuclear receptor subfamily 1, group H, member 2)
- Pcdha9 (protocadherin alpha 9)
- Pex10 (peroxisomal biogenesis factor 10)
- Pgap3 (post-GPI attachment to proteins 3)
- Pla2g6 (phospholipase A2, group VI)
- Plaa (phospholipase A2, activating protein)
- Plod1 (procollagen-lysine, 2-oxoglutarate 5-dioxygenase 1)
- Plp1 (proteolipid protein (myelin) 1)
- Pmp22 (peripheral myelin protein 22)
- Ppt1 (palmitoyl-protein thioesterase 1)
- Psap (prosaposin)
- Psen1 (presenilin 1)
- Ptbp2 (polypyrimidine tract binding protein 2)
- Rnf220 (ring finger protein 220)
- Rora (RAR-related orphan receptor alpha)
- Ryr1 (ryanodine receptor 1, skeletal muscle)
- Scarb2 (scavenger receptor class B, member 2)
- Scn8a (sodium channel, voltage-gated, type VIII, alpha)
- Scyl1 (SCY1-like 1 (S. cerevisiae))
- Slc19a3 (solute carrier family 19, member 3)
- Sptbn4 (spectrin beta, non-erythrocytic 4)
- Stac3 (SH3 and cysteine rich domain 3)
- Suz12 (SUZ12 polycomb repressive complex 2 subunit)
- Tacc3 (transforming, acidic coiled-coil containing protein 3)
- Tardbp (TAR DNA binding protein)
- Tbce (tubulin-specific chaperone E)
- Tenm4 (teneurin transmembrane protein 4)
- Tnf (tumor necrosis factor)
- Top2b (topoisomerase (DNA) II beta)
- Trpv4 (transient receptor potential cation channel, subfamily V, member 4)
- Twsg1 (twisted gastrulation BMP signaling modulator 1)
- Uchl1 (ubiquitin carboxy-terminal hydrolase L1)
- Ugt8a (UDP galactosyltransferase 8A)
- Usp14 (ubiquitin specific peptidase 14)
- Vegfa (vascular endothelial growth factor A)
- Vps54 (VPS54 GARP complex subunit)
- Wnt3a (WNT family member 3A)
- Zic2 (zinc finger protein of the cerebellum 2)
